Gene list: transcriptional repressor complex
Species: Homo sapiens
Database: Harmonizome dataset COMPARTMENTS Text-mining Protein Localization Evidence Scores
Description: A protein complex that possesses activity that prevents or downregulates transcription. (Gene Ontology, GO_0017053)
Set type: cellular component
Association: protein-cellular component associations from automated text-mining of biomedical literature
Measurement: association by text-mining

Genes (511):
CHD4, MTA1, ZEB1, MTA2, HDAC1, ZEB2, HDAC9, MTA3, CDH1, BCL6, HDAC2, MXD4, SIN3A, DRAP1, ZKSCAN7, ZFPM1, HEY1, RBBP4, MXI1, GFI1B, HEY2, SNAI1, CTBP1, ZNF346, ZBTB7A,
CHD3, ZBTB16, RCOR1, GATAD2B, ZNF222, MBD3, SNAI2, HIC1, GFI1, TLE2, GATAD2A, ZBTB4, NOTCH1, SNAI3, TGIF2, PRC1, HES5, ZNF501, ZNF569, ZNF763, ZNF629, ZNF44, GTF2B, BCL6B, CDK2AP1,
MBD3L1, HES6, DR1, LGALS4, ZNF436, KDM1A, EZH2, E2F7, SMARCA4, ZNF331, SALL1, FOXP1, SETDB1, CBFA2T3, H3-7, H3-3A, H3-3B, SMARCA2, CTBP2, BMI1, SKIL, CUX1, NR1D2, NCOR1, HDAC3,
PCCA, BCL11B, HES3, MBD3L2, BCOR, HDAC4, REST, RUNX1T1, TWIST1, PHF19, HEYL, TLE1, RBPJ, YY1, FOXP4, MECP2, L3MBTL1, TP53, NEUROG2, E2F8, HDAC5, ZNF91, TRIM28, ZNF135, E2F4,
RUNX1, ZBTB10, SSX1, OSR2, RNF111, MSC, TGIF1, MAX, ZFPM2, ZNF256, MNT, SCML2, EGR1, ZNF521, ZFHX4, DNMT3B, SCML1, NPRL3, DNMT3A, FOXG1, BACH2, SEMA3G, PCGF2, TLE5, RBAK,
MYB, ID2, NKX2-2, LBX2, FEZF1, ZNF217, ZBTB34, TRIM27, NANOG, CRY2, HBP1, TLE3, SMARCAD1, TBX2, EBF1, MTF2, GRIK5, KLF16, GFM2, FEZF2, TGIF2LY, SSX3, SSX5, ESR1, ZNF263,
ASXL1, HES7, PRDM1, SIX2, RBBP7, NAB2, DNMT1, SKI, ZGPAT, SUZ12, RING1, ZNF827, TBX3, ZNF652, NCOR2, MECOM, CLOCK, SAP25, TGFB1, MYEF2, DHRS3, KLF1, KLF15, CDCA7L, RARA,
EGLN2, ZMYND8, PRMT5, SIM2, IRF2BPL, GBX2, BHLHE41, CHRNA6, ATOH1, TLE4, TLX1, MXD1, ZHX3, KCNIP1, KLF10, HES4, CREM, PHF6, L3MBTL3, HNF4A, RB1, TGIF2LX, SUV39H1, PIMREG, TBP,
ONECUT2, TCF7L1, SGPL1, NFATC1, MNX1, ETV4, HTN3, PAX2, ZNF703, RAB3IP, FBXL3, MYBL2, FOXK1, IKZF1, POU5F1, SIN3B, MBD2, ATRX, RYBP, KDM5A, ZBTB24, IRF2, NOTCH4, SPHAR, EGR2,
SAP30, CDKN2A, OPALIN, TAF1L, MAF, TFAP4, ZFP1, SMAD2, PIAS1, MYC, LEF1, DNAH8, PAX5, GIGYF2, LIN54, MBD4, CCL14, HPGD, CDKN1A, KLF4, SCMH1, CARM1, RCOR2, EED, FOXN3,
ZSCAN4, CBX5, NOTCH2NLA, CDX2, NOTCH2, DAXX, WDR5, ID4, GLI1, YAF2, GPR88, RBL2, SSX4, SSX4B, FOXK2, NKX6-1, PATZ1, CREB1, MIER1, ZFP57, E2F5, PIAS2, EAPP, ID1, IRF8,
IRF1, ACTL6A, BCL11A, CDH2, ARID4A, HIC2, GLI3, TBX18, MAFG, KCNIP3, PIEZO1, EOMES, BEND5, IRX1, SSX2B, KCNIP2, MIR17, APPL1, DOK4, SP1, TBX20, H4C1, H4C14, H4C8, H4C15,
H4C9, H4C11, H4C6, H4C3, H4C2, H4C12, H4C5, H4C4, H4C13, H4C16, EZH1, SNIP1, SAP30L, ANKRA2, UBE2K, CDKN1C, NRAS, SMARCE1, L3MBTL2, H2AC12, H2AC17, H2AC7, H2AC14, H2AJ, LAMTOR2,
TOB2, H2AC11, SALL4, CCND1, TCF21, MACROH2A2, H2AC4, WT1, H2AC8, DCSTAMP, H2AZ2, ASCL1, CIC, H2AB1, TAF1, TFCP2, PIAS3, H2AB2, NKX3-1, FOXP2, MACROH2A1, MYOD1, HLX, TCF12, ETS1,
UBE2S, PER2, EGFR, MED7, EWSR1, ZHX1, TAF6, SS18, PHRF1, MIR93, ELK1, CAPN6, LECT2, TAF8, ARF5, ZNF350, KDM5B, NAB1, SMARCA1, P4HA1, ZNF10, PPP2R1A, RNF168, IRX3, PER3,
PRMT7, FAXDC2, SIRT1, MEF2C, LMO2, CBX6, PA2G4, TLX3, MIR203A, PITX2, MED10, TRIM24, CRY1, UBE2I, OLIG2, MYCN, ZNF423, PIK3CA, PTPN14, PCGF1, KLF9, SAE1, MLXIP, UHRF1, ARID1A,
PRKN, SPRY1, MYT1, PHF21A, ZBTB32, DUSP6, SCRT1, NELL1, SOX9, LHX1, RPL26L1, PDE7A, CAMK2B, CRBN, ELF5, OTX2, TRPS1, TET1, SIX6, MYH7B, KDM3A, ZFP90, CD160, SOX2, DDX17,
RARS1, ENOX1, HRAS, RNF8, MIR22, DAZAP2, KAT5, IKZF3, BCLAF1, RUNX2, PRSS3, CCN6, ABI3, TAL1, LIN9, USP22, BCL3, BHLHE40, MYCBP, ZIC2, MLX, EDN3, BTAF1, CFAP20, IPO13,
GTF3C1, KNG1, CCND2, MCM8, ATN1, CSNK2A1, H2AC20, H2AC18, H2AC19, DICER1, KMT5B, SETD1B, SMARCA5, WDR77, SAP18, DCAF1, CITED1, HNMT, RUVBL1, MYO5A, MCRS1, CIDEB, RPL26, HBG2, TRIM10,
ARID1B, TRIM26, AKR1C4, TRIM15, CDH3, BAZ2A, TTF1, GATA2, UBA2, HTT, HARS1, SETD1A, HMGB1, FOXH1, RAD21, LDB1, XPO1, MAT2A, RNF2, KAT7, TIPIN, EGLN3, MORF4, NPPA, RSPO1,
TOP1, EHMT1, TDG, CHD1L, CCL2, THBS4, EGR3, WIPF2, PLAUR, PELP1, SENP1
